microRNA set: beta-N-acetylglucosaminidase activity (GO:0016231)
Species: Mus musculus
Database: miEAA, GO Annotations indirect mature

microRNAs (9):
mmu-miR-30b-5p mmu-miR-410-3p mmu-miR-384-5p mmu-miR-344e-3p mmu-miR-30c-5p mmu-miR-30a-5p mmu-miR-30d-5p mmu-miR-30e-5p mmu-miR-344d-3p
